# metencephalon rest of alar plate ventricular layer

Organism: Mus musculus
Source: Alliance of Genome Resources curated wild-type expression
Aspect: anatomical structure

Genes expressed here (37):
- Gnl3 (guanine nucleotide binding protein nucleolar 3): (TS23, RNA in situ) PMID:21267068
- Tox3 (TOX high mobility group box family member 3): (TS23, RNA in situ) PMID:21267068
- Cdc20 (cell division cycle 20): (TS23, RNA in situ) PMID:21267068
- Ednrb (endothelin receptor type B): (TS23, RNA in situ) PMID:21267068
- Rgma (repulsive guidance molecule family member A): (TS23, RNA in situ) PMID:21267068
- Sil1 (SIL1 nucleotide exchange factor): (TS23, RNA in situ) PMID:21267068
- Msmo1 (methylsterol monoxygenase 1): (TS23, RNA in situ) PMID:21267068
- Jam3 (junction adhesion molecule 3): (TS23, RNA in situ) PMID:21267068
- Sdr42e1 (short chain dehydrogenase/reductase family 42E, member 1): (TS23, RNA in situ) PMID:21267068
- Add3 (adducin 3): (TS23, RNA in situ) PMID:21267068
- Rbbp7 (retinoblastoma binding protein 7, chromatin remodeling factor): (TS23, RNA in situ) PMID:21267068
- Dner (delta/notch-like EGF repeat containing): (TS23, RNA in situ) PMID:21267068
- Med25 (mediator complex subunit 25): (TS23, RNA in situ) PMID:21267068
- Plpp3 (phospholipid phosphatase 3): (TS23, RNA in situ) PMID:21267068
- Kbtbd4 (kelch repeat and BTB (POZ) domain containing 4): (TS23, RNA in situ) PMID:21267068
- Dpyd (dihydropyrimidine dehydrogenase): (TS23, RNA in situ) PMID:21267068
- Vps37b (vacuolar protein sorting 37B): (TS23, RNA in situ) PMID:21267068
- Eps15 (EGFR pathway substrate 15): (TS23, RNA in situ) PMID:21267068
- Hsd3b4 (hydroxy-delta-5-steroid dehydrogenase, 3 beta- and steroid delta-isomerase 4): (TS23, RNA in situ) PMID:21267068
- Rilpl1 (Rab interacting lysosomal protein-like 1): (TS23, RNA in situ) PMID:21267068
- Slc16a1 (solute carrier family 16 (monocarboxylic acid transporters), member 1): (TS23, RNA in situ) PMID:21267068
- Mtap (methylthioadenosine phosphorylase): (TS23, RNA in situ) PMID:21267068
- Acot1 (acyl-CoA thioesterase 1): (TS23, RNA in situ) PMID:21267068
- Mcm3 (minichromosome maintenance complex component 3): (TS23, RNA in situ) PMID:21267068
- Axin2 (axin 2): (TS23, RNA in situ) PMID:21267068
- Ckap2 (cytoskeleton associated protein 2): (TS23, RNA in situ) PMID:21267068
- Neurog2 (neurogenin 2): (TS23, RNA in situ) PMID:21267068
- Hsd3b8 (hydroxy-delta-5-steroid dehydrogenase, 3 beta- and steroid delta-isomerase 8): (TS23, RNA in situ) PMID:21267068
- Kpna1 (karyopherin subunit alpha 1): (TS23, RNA in situ) PMID:21267068
- Copb2 (COPI coat complex subunit beta 2): (TS23, RNA in situ) PMID:21267068
- Tacc3 (transforming, acidic coiled-coil containing protein 3): (TS23, RNA in situ) PMID:21267068
- Acadl (acyl-Coenzyme A dehydrogenase, long-chain): (TS23, RNA in situ) PMID:21267068
- Mir9-2hg (Mir9-2 host gene): (TS23, RNA in situ) PMID:21267068
- Tle1 (transducin-like enhancer of split 1): (TS23, RNA in situ) PMID:21267068
- Rad54l (RAD54 like (S. cerevisiae)): (TS23, RNA in situ) PMID:21267068
- Hsd3b9 (hydroxy-delta-5-steroid dehydrogenase, 3 beta- and steroid delta-isomerase 9): (TS23, RNA in situ) PMID:21267068
- Sv2b (synaptic vesicle glycoprotein 2b): (TS23, RNA in situ) PMID:21267068

Identifier: EMAPA:18566
Parent terms: is a metencephalon alar plate ventricular layer; part of metencephalon rest of alar plate
